Organism: Homo sapiens
Source: CellMarker 2.0
Tissue: Thymus
Condition: normal

Marker genes (1):
- CD45RO: review (PMID 34160330)

Cell type: Memory T cell, Thymus
Cell Ontology: CL:0000813
Papers: T Cells: A Growing Universe of Roles in Neurodegenerative Diseases. The Neuroscientist : a review journal bringing neurobiology, neurology and 2021 (PMID 34160330)
